Transcription factor: ZNF595 (zinc finger protein 595)
Species: Homo sapiens
Database: ChEA3 tissue library, skin
Content: genes co-expressed with the factor in samples of this tissue

Co-expressed genes (300):
CHST6, ZNF665, NLRP12, CTC-281F24.3, ZNF383, SAG, ZNF844, ZBTB8B, MORN3, FRRS1L, ZNF556, SLC60A2, KLB, RP11-307A17.2, PTCHD1, SLC28A2, MRPS17P1, C5AR2, ACBD7, CTD-2521M24.4, CA5A, AP4S1, ZNF382, CHRNA7, ZNF766,
MEFV, EYS, CTCFL, ZNF713, RP11-586D19.1, KIR3DX1, CATSPERG, BCL2L15, PRR19, PDE6A, FCAR, TMEM213, RP5-1000K24.2, ATP1A4, ADGRG2, SLC19A3, CFAP92, ZNF726, ASB18, NCMAP, CTRC, ZNF793, CDC20B, GEMIN6, PPP5D1P,
ZNF829, FAM221A, SPATA6L, FAM227A, AP006285.1, AP006285.2, SSTR2, MPLKIP, TCF23, ZNF674, PNLIPRP1, OLA1P3, PPIP5K2, SMIM31, ZNF785, KIF6, ZNF101, RPAIN, HAMP, ZNF8, PKD1L2, ZNF774, NPFFR1, TMEM266, POU5F2,
SLC11A1, AC073065.3, SPMIP5, RP11-169L17.3, ZNF345, GALR1, SFXN2, RPS6KA5, GFI1B, ZNF660, ACSM2B, CATIP, SCAI, PLEKHD1, CYP1A2, SLC26A8, NR5A2, SLC35E3, DRAXIN, MOBP, FFAR4, IYD, CCDC198, MYT1L, KCNK3,
RNF125, PDZD7, SPIB, TSLIG3C, ATCAY, ZNF850, ZNF891, C2orf81, DIRAS2, LYRM7, LRRC57, ADGRD2, PTGR2, TSLIG1, SLC36A2, RASGRP3, AFG2A, ZNF788P, CTD-2554C21.2, GLIPR1L2, TMEM236, CLNK, ZFP14, ZNF169, NUGGC,
USP8, CRX, PTBP2, WDR17, RGR, MYCBPAP, SCIMP, IL12RB1, OLA1P2, TRIM58, TMEM78, MCF2L2, ANXA13, E2F3P2, SLC52A1, BEND2, HDIP1, VSIG1, DRC8, PTGES3L, HCAR1, KCTD19, ZNF675, FAM9C, CRYBB2P1,
PCDHB11, RHBG, ABHD1, C2orf92, CFAP74, TMC2, PCDHA4, OPRD1, YWHAQP5, RPS6P20, CFAP97D1, PDCD6IPP2, DACT3, TLCD3B, ZKSCAN3, ZNF791, ZNF714, IRGQ, RP11-44F14.1, THAP6, BCL2L14, SULT2A1, RIMS2, TPTE2P2, SYT5,
MSANTD1, ABHD18, RP3-449O17.1, TOGARAM2, AC016712.1, WDR31, TRIM73, ZNF765, KCNA7, RP11-153M7.3, CACNG8, KCNG4, HTRA4, PDE4C, OR51E2, TERB1, SCN3B, FAM161A, STMND1, UNC13C, NIBAN3, ZNF490, KCNE1, GTF2IRD2, SEPTIN14,
STRC, GRM6, RP11-58E21.1, PSPN, ZNF554, USHBP1, ZNF599, LRRC74B, TRPM8, CEACAM22P, FBXO24, DHODH, ANKRD30B, VENTX, ZNF90, SLC24A2, TOR1AIP2, NIM1K, EFCAB12, MTCO1P25, RP11-15G8.1, CCDC144CP, ZBTB8A, AGXT, AC156455.2,
PCDH11X, FBXW10, METTL2B, LILRA6, RP11-286N22.8, AL354828.2, ZNF557, ZNF154, RP11-270M14.1, ANKRD62, CYP3A43, SYCP1, CDH17, PCDHGA8, ARL11, CAPS, LDHAL6CP, AC110926.4, ZNF555, ZNF724, ZNF835, ZNF506, ZNF620, ABRAXAS1, C8orf34,
F2RL3, SLC14A2, ZNF431, ZNF253, CCDC30, SLC47A1, RORB, NDST3, A1BG, COL28A1, RP11-624J6.2, C5AR1, SVOP, CYP17A1, LHFPL5, ZNF280D, AP3B2, PSMG4, ZNF681, CDH7, ADAM29, ZNF843, ST8SIA5, DGKB, CEP76,
BRDT, RP11-124D2.7, ANKRD30BP2, RP11-77H9.1, AMD1P4, ZNF587, TLCD2, DUSP19, LINC02210, NME7, LCLAT1, CREG2, LGSN, RP1L1, ZFR2, SLC1A6, GPR82, MAGEA10, GTF2IP7, BTNL9, AC092933.4, IZUMO2, ZNF347, LRRC2, CTB-134H23.3
